# gut

Organism: Homo sapiens
Source: Harmonizome dataset TISSUES Experimental Tissue Protein Expression Evidence Scores
Set type: tissue
Association: protein-tissue associations by integrating evidence from experimental studies
Measurement: association by data aggregation

1: The alimentary canal or a portion thereof, especially the intestine or stomach. 2: The embryonic digestive tube, consisting of the foregut, the midgut, and the hindgut. (BRENDA Tissue and Enzyme Source Ontology, BTO_0000545)

Genes (173):
FLNA, FLNC, FLNB, NRIP1, COL12A1, MYH14, HSPG2, SPTBN1, AHNAK, CEBPB, NHERF4, FCGBP, GPI, MYH9, MYH6, TLN1, DDI1, COL6A3, CLTC, LMBRD1, IRF7, PRPF8, ALB, CPS1, TRIP13,
EIF3A, SNRNP200, FBN1, VCL, IQGAP1, HSP90B1, LRPPRC, LAMC3, TPR, LMNB2, GCN1, LAMC1, HDLBP, UGGT1, PARP1, VCP, ANXA6, AKAP12, EPRS1, EEA1, SI, LAMA5, TF, DCC, LSAMP,
MYOF, COPA, SLC9A1, FASN, GKAP1, SACS, AGL, HADHA, SF3B2, CCT3, MCM2, SF3B1, TPP2, RPN1, CCT2, MTTP, CCT7, LARS1, CCT5, MED14, USP7, SND1, CAPN1, NNT, TNC,
ABCC11, MSN, SERPINA1, KPNB1, MYO7A, A2M, MYO7B, MVP, PLCB3, SF3B3, NUCLEOLIN, GIGYF2, NDUFS1, MTHFD1, MYO6, YARS1, SFPQ, HUWE1, EHD1, PDIA4, PDIA3, PDIA2, MUC2, LAMA4, SNORA29,
FBXO28, QARS, RDX, LAMB2, AP2B1, LTA4H, GLG1, WDR1, PFKL, HNRNPM, ACO2, ACO1, DNAJC13, SUPT16H, DHX16, DHX15, PSMD1, SYNM, AP2A1, EMILIN1, COL6A2, COL6A1, XRCC5, XRCC6, SPATA17,
EZR, SMARCC2, STIP1, NID1, HSPD1, UBA6, UBA1, SYNPO2, ROCK1, DCTN1, HK1, AARS1, ATP5F1A, LMNB1, XPO1, AFP, FAM81B, TLN2, TOP2B, TOP2A, P4HB, RAD50, MYO1D, MYO1A, EFTUD2,
VARS1, IARS1, CSE1L, CAD, APOA1, COPB2, COPB1, AGRN, TRIM28, IPO5, CTNND1, CLCA1, LONP1, TKT, NCKAP1, ANXA2, PYGB, KCNK15, PXDN, NPEPPS, HNRNPUL2, ANPEP, CCT8
